PPARG (peroxisome proliferator activated receptor gamma)
Homo sapiens, ChEA3 tissue library, brain

Content: genes co-expressed with the factor in samples of this tissue

Co-expressed genes (300):
OR8G5, SLC4A1, KRTAP4-9, KRT37, DEFB126, MACC1, AC037482.2, NACA4P, GCNT1P4, OR5T2, RPLP0P2, RP11-676B18.2, KRTAP4-7, OR10J6P, ABCD1P3, TBC1D3P7, FKBP1AP3, RP11-1033H12.3, NANOGP3, TRAJ8, COTL1P2, CTC-369M3.1, MED13P1, ATP6V0CP2, KRTAP9-1,
KB-1073A2.1, RP11-447E20.1, KIR2DS1, IGHV3OR16-13, CHCHD2P3, TRAJ52, RP11-359P18.2, TRAJ55, RP11-1057N3.2, RP11-536P16.8, TRBJ1-3, RP11-1223D19.6, TMT1AP1, RP11-470B22.1, KRTAP21-3, SPRR2B, SOD1P1, RP11-45D17.1, CRIPTOP1, KRTAP19-10P, TRBV5-7, IGKV5-2, RP11-567B20.1, SPTLC1P2, RP11-193H5.9,
TUBB4BP4, AP001506.1, RP11-48L13.1, IGKV1D-27, AC004062.2, TRBV13, KRTAP2-4, IGLJ3, RP11-679I18.4, RP11-140I16.2, AC010468.3, KRTAP19-9P, YPEL5P1, IGHVII-74-1, MGAT2P1, RP11-164O23.5, USP9YP18, RP11-382A18.3, RP5-905H7.4, AC024361.1, NCSTNP1, RP11-323I14__A.1, TUBB4BP1, YWHAEP4, CTC-661I16.2,
AC097499.2, RPL32P14, RP11-488I4.2, RPL12P46, KRTAP4-2, RP11-157B13.1, RP11-157B13.14, OR13Z2P, SEPTIN14P17, RP11-626K17.2, IGHV3OR16-15, OR4A50P, TRDV1, RP5-994D16.11, LA16C-60G3.5, SDR42E1P1, RP11-373D7.1, USP9YP12, BOD1P1, IGKV1D-16, AC007136.1, RP11-536C10.2, DUX4L31, RP11-758I14.2, AC098817.5,
AC127391.3, RP11-468N14.4, RP11-586K12.5, TRAPPC2P5, FABP5P13, RP11-539D10.1, IGHV7-27, OR10AK1P, CTD-2526L21.2, MTND4LP10, RP11-450H5.4, IGLVVI-22-1, AF196972.10, KRTAP19-2, AC126407.1, TRAPPC2P8, RP5-891H21.1, CTD-2008O4.1, AC005794.1, RPL35AP4, IGHVIII-76-1, PIEZO1P1, USP9YP32, USP9YP7, MRPS17P3,
RP11-762J3.1, RP11-1O2.2, RP11-317O24.3, TMEM167AP1, CTD-2324A24.2, RP11-632K21.6, RP11-485B17.5, RP6-166C19.22, PNPLA4P1, OR7G15P, RP11-468N14.8, HPRT1P3, CTD-2267G17.2, RP5-1021I20.7, KRTAP9-10P, RP11-75A5.1, TOMM22P3, TRAJ30, RP11-169E6.3, RP11-492L8.1, SNRPGP7, LL22NC03-102D1.16, ZNF736P2Y, RP4-608O15.3, RP11-726G23.3,
RP1-43O17.2, RP11-433B3.1, RP11-726G23.6, RP11-776A13.2, REXO1L4P, ELOCP10, ELOCP34, TRAJ54, RPS29P28, RP11-564H18.1, AC009161.1, RP11-109F19.1, RP11-790L1.3, RP11-448N11.3, IGHVII-67-1, AC138623.1, RP11-429G17.2, RP11-552J9.13, RP5-964H19.4, CH17-184J24.3, CH17-184J24.4, CH17-220P3.1, CH17-220P3.2, CH17-220P3.3, TRBJ2-1,
RP3-433G13.1, AC018902.1, RP6-166C19.17, RP6-166C19.20, REXO1L9P, IGHJ1P, GS1-309P15.3, IGLV3-30, AC005042.1, AC006499.9, AC008622.1, AC010518.2, AC011380.1, AC012363.1, AC016734.1, AC022210.1, AC026449.1, AC055866.1, AC063956.1, AC063956.2, AC069499.1, AC073130.2, AC098784.1, AC104581.1, AC105009.1,
AL135842.1, AL138751.1, AL158839.1, AL162426.1, AL356135.1, AP001888.1, CH17-184J24.5, CR759815.1, CR847794.1, CT476828.15, CT476828.7, CT476828.8, GU182339.12, GU182339.6, GU182343.5, GU182347.12, GU182352.6, GU182354.3, GU182354.5, GU182358.3, IGHD1-1, IGHD1-14, IGHD1-20, IGHD1-26, IGHD1-7,
IGHD1OR15-1A, IGHD1OR15-1B, IGHD2-15, IGHD2-2, IGHD2-21, IGHD2-8, IGHD3-16, IGHD3-22, IGHD3-3, IGHD3-9, IGHD4-11, IGHD4-17, IGHD4-23, IGHD4-4, IGHD4OR15-4A, IGHD4OR15-4B, IGHD5-12, IGHD5-18, IGHD5-24, IGHD5-5, IGHD5OR15-5A, IGHD5OR15-5B, IGHD6-13, IGHD6-19, IGHD6-25,
IGHD6-6, IGHD7-27, IGHVIII-22-2, MICG, NMTRS-TGA3-1, RP1-66C13.2, RP11-145M9.2, RP11-157B13.10, RP11-324E6.8, RP11-467N20.8, RP4-655C5.7, RP6-166C19.18, RP6-166C19.23, TEX28P1, TEX28P2, TRBD1, TRDD1, TRDD2, TRDD3, USP9YP24, VN1R105P, WI2-1043J20.1, XXBAC-BCX105G6.11, ZNF736P12Y, GU182353.5,
GU182355.5, RP11-453N3.7, CTD-3216D2.4, AL049872.1, IGHD2OR15-2A, IGHD2OR15-2B, RP11-434J24.3, ELOCP12, ELOCP6, GU182360.3, USP9YP33, KRT18P53, RP11-395E19.5, RP11-1437A8.2, IGHVIII-67-2, RP11-284H12.1, RP11-586K12.7, RP11-390C19.1, IGHJ3P, RP11-468N14.3, RP11-413N13.1, ZYXP1, RPL37P21, TSPY16P, RP11-341G2.3
